Set: substance-related disorder
Species: Homo sapiens
Database: Harmonizome dataset DISEASES Experimental Gene-Disease Association Evidence Scores
Description: A disease of mental health involving the abuse or dependence on a substance that is ingested in order to produce a high, alter one's senses, or otherwise affect functioning. (Human Disease Ontology, DOID_303)
Set type: disease
Association: gene-disease associations by integrating evidence from experimental studies
Measurement: genetic association by data aggregation from genome-wide association and other genetic association studies

Genes (163):
RPL6, ALDH2, CHRNA3, HECTD4, TF, HFE, IREB2, CCDC63, PSMA4, ADAMTS7, CHRNA5, SRPRB, OAS3, HYKK, CHRNB4, CYP2A6, CYP1A1, AHR, KCNJ6, PPP1R3C, GOLGA2P1, MORF4, CYP2B6, PGM1, NRCAM,
PDE1C, MREG, PECR, CDH13, CHRNB3, ADH1B, EGLN2, BDNF, SERINC2, RAB3B, PCNX2, AUTS2, RASL11A, TNN, RAB4B, BBX, C15orf32, CYP1A2, SPMIP3, LINC02903, NRDC, SEC24C, PTK2B, LINGO2, CPLX3,
CC2D2B, ANKFN1, PPCDC, LMO1, HTR2A, MBNL2, NCALD, SPOCK2, AGAP1, PKNOX2, BAZ1B, RHCE, EIF2B5, LOC646938, PLEKHG1, MAGI1, LINC00208, SLCO1C1, AGBL3, YY1, ORC1, TMEM108, DAB2, ZNF608, HIVEP1,
LRFN5, CAPN7, CAB39, SIX3, MMP2, PPP2R2B, C10orf126, HS2ST1, KCNMB2, CLCN4, NXPH2, COL8A1, NAA30, AMPH, ZNF124, MACO1, HSD17B12, ARID5A, NELL1, KCND2, PLCL1, HTR1F, FOXP4, FANCL, ANKS1A,
ITPRIPL2, PCNX1, E2F7, SCARA3, USP12, ZNF366, TUT4, MUC7, CTTNBP2, PROX2, DHX35, PKD2, GRM5, ANKRD7, UCHL5, SGCG, RBFOX1, FANCA, CAAP1, GNAS, GABRG2, ARRDC3, GCLC, FAM3C, CTNNA3,
CABLES1, CAMK2G, TRPC5, PCDH15, TOGARAM2, ZNF253, GADD45G, SYNJ2, PABPC1, ELAVL2, ACTN1, CAMKK1, HIP1, MED12L, ERAP1, MAOA, SPINDOC, ZNF285, ESRRG, ESR1, DCC, CHST11, CMTM8, SUCLG1, SETD7,
RIPOR2, KIAA0087, SLC10A2, FAT4, TRA2B, POFUT4, NGF, EXOC5, ANXA13, TLR1, SLC26A4, PLAU, TPK1
